cGMP catabolic process
Mus musculus, Gene Ontology annotations

The chemical reactions and pathways resulting in the breakdown of cyclic GMP, guanosine 3',5'-phosphate.

Identifier: GO:0046069
Synonyms: cGMP breakdown; cGMP catabolism; cGMP degradation
Parent terms: is a purine ribonucleotide catabolic process; is a cyclic nucleotide catabolic process; is a cGMP metabolic process
Aspect: biological process
Evidence codes: IBA biological aspect of ancestor; IDA direct assay; IEA electronic annotation; IMP mutant phenotype; ISO sequence orthology; ISS sequence or structural similarity

Genes annotated directly (6):
- Pde9a (phosphodiesterase 9A): involved in, IMP PMID:25799991; IDA PMID:9624145; IBA; IEA; 1 more
- Pde2a (phosphodiesterase 2A, cGMP-stimulated): involved in, IMP PMID:19632989; ISS; IBA; ISO
- Gnat1 (G protein subunit alpha transducin 1): involved in, ISO; IEA
- Pde1a (phosphodiesterase 1A, calmodulin-dependent): involved in, ISO; IEA
- Pde5a (phosphodiesterase 5A, cGMP-specific): acts upstream of or within, IDA PMID:12554648 | involved in, IEA
- Pde10a (phosphodiesterase 10A): involved in, IEA; ISO
